response to endoplasmic reticulum stress
Saccharomyces cerevisiae S288C, Gene Ontology annotations

Any process that results in a change in state or activity of a cell (in terms of movement, secretion, enzyme production, gene expression, etc.) as a result of a stress acting at the endoplasmic reticulum. ER stress usually results from the accumulation of unfolded or misfolded proteins in the ER lumen.

Identifier: GO:0034976
Synonyms: cellular response to endoplasmic reticulum stress; ER stress response; response to ER stress
Parent terms: is a cellular response to stress
Child terms with annotated genes: endoplasmic reticulum unfolded protein response (21); ERAD pathway (62)
Aspect: biological process
Evidence codes: IBA biological aspect of ancestor; IGI genetic interaction; IMP mutant phenotype

Genes annotated directly (17):
- SYT1 (Arf family guanine nucleotide exchange factor SYT1): involved in, IMP PMID:26966233
- ARL3 (Arf family GTPase ARL3): involved in, IMP PMID:26966233
- YOP1 (Yop1p): involved in, IGI with RTN2, RTN1 PMID:27117666
- HAC1 (transcription factor HAC1): involved in, IMP PMID:26966233
- IMH1 (Imh1p): involved in, IMP PMID:26966233
- MPD1 (protein disulfide isomerase MPD1): involved in, IBA
- ARL1 (Arf family GTPase ARL1): involved in, IMP PMID:26966233
- EUG1 (protein disulfide isomerase EUG1): involved in, IBA
- SNF1 (AMP-activated serine/threonine-protein kinase catalytic subunit SNF1): involved in, IMP PMID:32005698
- SLT2 (mitogen-activated serine/threonine-protein kinase SLT2): involved in, IMP PMID:27117666
- RTN2 (Rtn2p): involved in, IGI with RTN1, YOP1 PMID:27117666
- TOR1 (phosphatidylinositol kinase-related protein kinase TOR1): involved in, IMP PMID:31144305
- RTN1 (Rtn1p): involved in, IGI with RTN2, YOP1 PMID:27117666
- IRE1 (bifunctional endoribonuclease/protein kinase IRE1): involved in, IMP PMID:26966233
- MED2 (Med2p): acts upstream of or within, IMP PMID:33045248
- LNP1 (Lnp1p): involved in, IGI with RTN2, RTN1, YOP1 PMID:27117666
- PDI1 (protein disulfide isomerase PDI1): involved in, IBA

Further genes annotated to more specific terms (73):
UBX7, DSK2, UBX4, JEM1, RPT4, ADD37, YET1, OTU1, POF1, STE24, SEC61, DFM1, YDJ1, ECM29, SEC13, CUE1, EDE1, HRD3, PMT1, UBX2, UBC6, HRD1, HUL5, RAD6, SHP1,
CDC48, YET2, EMP47, UFD2, ATG19, USA1, CNE1, MNL1, UBC1, RAD23, EPS1, SSM4, PNG1, SAN1, ULI1, MNL2, UFD1, BST1, VMS1, BXI1, PMT2, UBX6, HLJ1, OPI1, SCJ1,
YSY6, LCL2, ERO1, SPT20, KAR3, UBX3, YET3, NAT3, VIK1, UBR1, MNS1, TRL1, DER1, EMP46, VPS74, YOS9, NPL4, YHI9, PBN1, KAR2, MID2, UBC7, BCK1
